Organism: Danio rerio
Source: FishEnrichr library Phenotype GeneRIF Predicted zscore
Set type: genes predicted for the term from their co-expression with genes already linked to it

Genes (60):
- grifin (galectin-related inter-fiber protein)
- opn1lw2 (opsin 1 (cone pigments), long-wave-sensitive, 2)
- fgf10b (fibroblast growth factor 10b)
- vegfc (vascular endothelial growth factor c)
- gja9b (gap junction protein alpha 9b)
- fam53b (family with sequence similarity 53 member B)
- fgf10a (fibroblast growth factor 10a)
- opn1sw2 (opsin 1 (cone pigments), short-wave-sensitive 2)
- mef2aa (myocyte enhancer factor 2aa)
- nqo1 (NAD(P)H dehydrogenase, quinone 1)
- elovl4b (ELOVL fatty acid elongase 4b)
- nrl (neural retina leucine zipper)
- zeb2a (zinc finger E-box binding homeobox 2a)
- rap1b (RAP1B, member of RAS oncogene family)
- cdc14aa (cell division cycle 14Aa)
- kcng4b (potassium voltage-gated channel modifier subfamily G member 4b)
- six3b (SIX homeobox 3b)
- tal1 (T-cell acute lymphocytic leukemia 1)
- lmo2 (LIM domain only 2 (rhombotin-like 1))
- pcsk5a (proprotein convertase subtilisin/kexin type 5a)
- ilk (integrin linked kinase)
- hsf4 (heat shock transcription factor 4)
- slc17a8 (solute carrier family 17 member 8)
- hs3st3l (heparan sulfate (glucosamine) 3-O-sulfotransferase 3-like)
- pax5 (paired box 5)
- atp2b1a (ATPase plasma membrane Ca2+ transporting 1a)
- six7 (SIX homeobox 7)
- rbp3 (retinol binding protein 3)
- cib2 (calcium and integrin binding family member 2)
- apln (apelin)
- gatd3l (glutamine amidotransferase class 1 domain containing 3, like)
- myh11a (myosin, heavy chain 11a, smooth muscle)
- nme2a (NME/NM23 nucleoside diphosphate kinase 2a)
- tmc1 (transmembrane channel-like 1)
- rho (rhodopsin)
- myo6b (myosin VIb)
- opn1lw1 (opsin 1 (cone pigments), long-wave-sensitive, 1)
- gja10b (gap junction protein alpha 10 b)
- opn4.1 (opsin 4.1)
- gfi1ab (growth factor independent 1A transcription repressor b)
- kdm6bb (lysine demethylase 6B b)
- spns2 (SPNS lysolipid transporter 2, sphingosine-1-phosphate)
- rbm24a (RNA binding motif protein 24a)
- s100s (S100 calcium binding protein S)
- dysf (dysferlin, limb girdle muscular dystrophy 2B (autosomal recessive))
- itga2b (integrin subunit alpha 2b)
- pax2a (paired box 2a)
- lpp (LIM domain containing preferred translocation partner in lipoma)
- fli1 (Fli-1 proto-oncogene, ETS transcription factor)
- blvrb (biliverdin reductase B)
- gata1a (GATA binding protein 1a)
- otol1a (otolin 1a)
- inaa (internexin neuronal intermediate filament protein, alpha a)
- tmc2a (transmembrane channel-like 2a)
- meis1b (Meis homeobox 1 b)
- rhol (rhodopsin, like)
- guca1ab.1 (guanylate cyclase activator 1Ab.1)
- six1b (SIX homeobox 1b)
- bbs1 (Bardet-Biedl syndrome 1)
- prnpa (prion protein a (Kanno blood group))

Gene set: lymphoid progenitor cell differentiation
